glomerular epithelial cell development (GO:0072310)
Danio rerio, FishEnrichr library GO Biological Process 2018

Set type: genes annotated to a Gene Ontology biological process

Genes (24):
- ccnc (cyclin C)
- foxc1a (forkhead box C1a)
- prkceb (protein kinase C, epsilon b)
- nostrin (nitric oxide synthase trafficking)
- thsd7aa (thrombospondin, type I, domain containing 7Aa)
- anln (anillin, actin binding protein)
- glcci1a (glucocorticoid induced 1a)
- coq8b (coenzyme Q8B)
- myh9a (myosin, heavy chain 9a, non-muscle)
- crb2b (crumbs cell polarity complex component 2b)
- kirrel1b (kirre like nephrin family adhesion molecule 1b)
- inf2 (inverted formin 2)
- shroom3 (shroom family member 3)
- kirrel2 (kirre like nephrin family adhesion molecule 2)
- slc43a1a (solute carrier family 43 member 1a)
- kmo (kynurenine 3-monooxygenase)
- lmx1bb (LIM homeobox transcription factor 1, beta b)
- mpped2 (metallophosphoesterase domain containing 2b)
- kank2 (KN motif and ankyrin repeat domains 2)
- iqgap2 (IQ motif containing GTPase activating protein 2)
- aldh1a2 (aldehyde dehydrogenase 1 family, member A2)
- LOC100332369
- dnm2b (dynamin 2b)
- apol1 (apolipoprotein L1)
